lymphatic endothelial cell, Undefined, Esophageal Squamous Cell Carcinoma
Homo sapiens, CellMarker 2.0

Cell Ontology: CL:0002138
Papers: Dissecting the single-cell transcriptome network in patients with esophageal squamous cell carcinoma receiving operative paclitaxel plus platinum chemotherapy. Oncogenesis 2021 (PMID 34697289)
Tissue: Undefined
Condition: Esophageal Squamous Cell Carcinoma

Marker genes (2):
- PDPN (podoplanin): experiment (PMID 34697289)
- PROX1 (prospero homeobox 1): experiment (PMID 34697289)
